Organism: Homo sapiens
Source: miEAA, GO Annotations indirect mature (part 2 of 2)

microRNAs, continued:
hsa-miR-3200-5p, hsa-miR-33a-5p, hsa-miR-6883-5p, hsa-miR-4747-3p, hsa-miR-591, hsa-miR-3689c, hsa-miR-371a-5p, hsa-miR-300, hsa-miR-4697-5p, hsa-miR-499a-5p, hsa-let-7e-5p, hsa-miR-4650-3p, hsa-miR-3973, hsa-miR-4441, hsa-miR-6758-3p, hsa-miR-4301, hsa-miR-3187-5p, hsa-miR-6837-5p, hsa-miR-513a-5p, hsa-miR-383-5p, hsa-miR-3158-3p, hsa-miR-4725-5p, hsa-miR-224-5p, hsa-miR-4753-3p, hsa-miR-3919,
hsa-miR-3915, hsa-miR-590-3p, hsa-miR-5693, hsa-miR-6777-3p, hsa-miR-6070, hsa-miR-548s, hsa-miR-548aa, hsa-miR-378b, hsa-miR-424-5p, hsa-miR-3150b-3p, hsa-miR-8054, hsa-miR-448, hsa-miR-95-5p, hsa-miR-597-5p, hsa-miR-4769-5p, hsa-miR-4638-5p, hsa-miR-586, hsa-miR-4735-3p, hsa-miR-29c-3p, hsa-let-7b-3p, hsa-miR-4799-3p, hsa-miR-6754-3p, hsa-miR-491-5p, hsa-miR-564, hsa-miR-580-5p,
hsa-miR-3945, hsa-miR-3140-5p, hsa-miR-6761-5p, hsa-miR-3689d, hsa-miR-6851-5p, hsa-miR-633, hsa-miR-544a, hsa-miR-4688, hsa-miR-4310, hsa-miR-1468-3p, hsa-miR-4525, hsa-miR-485-5p, hsa-miR-376a-3p, hsa-miR-373-3p, hsa-miR-4697-3p, hsa-miR-3929, hsa-miR-4430, hsa-miR-6801-5p, hsa-miR-1185-5p, hsa-miR-4524a-3p, hsa-miR-361-3p, hsa-miR-4668-5p, hsa-miR-6865-3p, hsa-miR-892b, hsa-miR-5008-3p,
hsa-miR-5695, hsa-miR-30a-3p, hsa-miR-500a-5p, hsa-miR-7110-5p, hsa-miR-4533, hsa-miR-1224-5p, hsa-miR-6860, hsa-miR-301b-5p, hsa-miR-32-3p, hsa-miR-9-5p, hsa-miR-3190-5p, hsa-miR-1290, hsa-miR-141-5p, hsa-miR-585-3p, hsa-miR-920, hsa-miR-562, hsa-miR-548ac, hsa-miR-6833-3p, hsa-miR-4418, hsa-miR-422a, hsa-miR-4794, hsa-miR-449a, hsa-miR-6778-3p, hsa-miR-27a-3p, hsa-miR-4325,
hsa-miR-2114-5p, hsa-miR-7854-3p, hsa-miR-6089, hsa-miR-6813-5p, hsa-miR-130a-3p, hsa-miR-6720-5p, hsa-miR-301a-5p, hsa-miR-520g-3p, hsa-miR-192-3p, hsa-miR-6730-5p, hsa-miR-587, hsa-miR-302a-5p, hsa-miR-6756-5p, hsa-miR-383-3p, hsa-miR-2054, hsa-miR-6793-3p, hsa-miR-135b-5p, hsa-miR-5002-5p, hsa-miR-7152-5p, hsa-miR-3197, hsa-miR-6742-5p, hsa-miR-6733-5p, hsa-miR-376a-5p, hsa-miR-2278, hsa-miR-196a-3p,
hsa-miR-195-3p, hsa-miR-4480, hsa-miR-1256, hsa-miR-605-3p, hsa-miR-3178, hsa-miR-3169, hsa-miR-6807-5p, hsa-miR-6819-5p, hsa-miR-122b-5p, hsa-miR-4643, hsa-miR-6737-5p, hsa-miR-138-2-3p, hsa-miR-520f-3p, hsa-miR-4257, hsa-miR-6780b-5p, hsa-miR-5007-5p, hsa-miR-25-3p, hsa-miR-4509, hsa-miR-4511, hsa-miR-4755-3p, hsa-miR-5196-3p, hsa-miR-4689, hsa-miR-4319, hsa-miR-610, hsa-miR-199a-5p,
hsa-miR-6848-5p, hsa-miR-1204, hsa-miR-4433a-5p, hsa-miR-382-5p, hsa-miR-1276, hsa-miR-3149, hsa-miR-548bb-5p, hsa-miR-6817-3p, hsa-miR-3942-3p, hsa-miR-4278, hsa-miR-6812-5p, hsa-miR-6834-3p, hsa-miR-552-3p, hsa-miR-3657, hsa-miR-1266-3p, hsa-miR-520a-5p, hsa-miR-4750-3p, hsa-miR-1972, hsa-miR-210-3p, hsa-miR-548aq-3p, hsa-miR-1249-5p, hsa-miR-6083, hsa-miR-4524a-5p, hsa-miR-1255b-2-3p, hsa-miR-6842-5p,
hsa-miR-4505, hsa-miR-4738-3p, hsa-miR-513b-5p, hsa-miR-26a-1-3p, hsa-miR-148a-3p, hsa-miR-766-5p, hsa-miR-5191, hsa-miR-208a-3p, hsa-miR-3130-3p, hsa-miR-6128, hsa-miR-6777-5p, hsa-miR-4729, hsa-miR-3913-3p, hsa-miR-224-3p, hsa-miR-200b-5p, hsa-miR-4514, hsa-miR-185-3p, hsa-miR-548aj-5p, hsa-miR-576-5p, hsa-miR-4685-5p, hsa-miR-6861-3p, hsa-miR-7111-3p, hsa-miR-193a-3p, hsa-let-7a-5p, hsa-miR-4724-5p,
hsa-miR-3976, hsa-miR-3132, hsa-miR-3156-3p, hsa-miR-3652, hsa-miR-6073, hsa-miR-4719, hsa-miR-8064, hsa-miR-6849-5p, hsa-miR-4303, hsa-miR-33b-3p, hsa-miR-519d-3p, hsa-miR-524-5p, hsa-miR-644a, hsa-miR-155-3p, hsa-miR-23b-3p, hsa-miR-100-3p, hsa-miR-4779, hsa-miR-1206, hsa-miR-6775-5p, hsa-miR-4302, hsa-miR-6891-5p, hsa-miR-4287, hsa-miR-1252-5p, hsa-miR-1266-5p, hsa-miR-3662,
hsa-miR-191-5p, hsa-miR-6501-5p, hsa-miR-5688, hsa-miR-6799-5p, hsa-miR-5739, hsa-miR-5691, hsa-miR-875-5p, hsa-miR-3913-5p, hsa-miR-8057, hsa-miR-6836-5p, hsa-miR-3689f, hsa-miR-518a-5p, hsa-miR-190a-3p, hsa-miR-3180-3p, hsa-miR-548az-3p, hsa-miR-4685-3p, hsa-miR-626, hsa-miR-1231, hsa-miR-1207-3p, hsa-miR-6822-5p, hsa-miR-4784, hsa-miR-3605-5p, hsa-miR-6086, hsa-miR-4709-5p, hsa-miR-3125,
hsa-miR-6771-5p, hsa-miR-660-5p, hsa-miR-362-3p, hsa-miR-1910-5p, hsa-miR-6763-5p, hsa-miR-6132, hsa-miR-345-3p, hsa-miR-4710, hsa-miR-10a-5p, hsa-miR-3120-5p, hsa-miR-649, hsa-miR-6735-5p, hsa-miR-497-5p, hsa-miR-1227-5p, hsa-miR-550a-5p, hsa-miR-4482-3p, hsa-miR-493-3p, hsa-miR-31-5p, hsa-miR-1252-3p, hsa-miR-3678-3p, hsa-miR-3174, hsa-miR-4434, hsa-miR-4713-3p, hsa-miR-6733-3p, hsa-miR-548v,
hsa-miR-4735-5p, hsa-miR-339-5p, hsa-miR-6868-5p, hsa-miR-6864-3p, hsa-miR-1-5p, hsa-miR-6876-5p, hsa-miR-3126-3p, hsa-miR-4289, hsa-miR-181b-5p, hsa-miR-6791-5p, hsa-miR-149-5p, hsa-miR-17-3p, hsa-miR-3925-3p, hsa-miR-6871-5p, hsa-miR-1910-3p, hsa-miR-129-2-3p, hsa-miR-924, hsa-miR-1273h-5p, hsa-miR-375-3p, hsa-miR-6837-3p, hsa-miR-145-5p, hsa-miR-664a-3p, hsa-miR-6874-5p, hsa-miR-548au-3p, hsa-miR-7112-5p,
hsa-miR-5586-3p, hsa-miR-5196-5p, hsa-miR-6504-5p, hsa-miR-4732-5p, hsa-miR-6853-3p, hsa-miR-6867-5p, hsa-miR-30e-5p, hsa-miR-4665-3p, hsa-miR-7160-5p, hsa-miR-4481, hsa-miR-4640-5p, hsa-miR-4292, hsa-miR-4700-3p, hsa-miR-30d-5p, hsa-miR-181d-5p, hsa-miR-3119, hsa-miR-140-3p, hsa-miR-5192, hsa-miR-4282, hsa-miR-6792-3p, hsa-miR-3616-3p, hsa-miR-32-5p, hsa-miR-5580-3p, hsa-miR-6751-3p, hsa-miR-1180-5p,
hsa-miR-5003-5p, hsa-miR-6749-3p, hsa-miR-4486, hsa-miR-4433b-3p, hsa-miR-1279, hsa-miR-608, hsa-miR-6125, hsa-miR-4424, hsa-miR-130b-5p, hsa-miR-550a-3-5p, hsa-miR-4294, hsa-miR-7977, hsa-miR-2467-5p, hsa-miR-6507-5p, hsa-miR-1283, hsa-miR-548ae-3p, hsa-miR-6740-3p, hsa-miR-1245a, hsa-miR-6757-3p, hsa-miR-4531, hsa-miR-4267, hsa-miR-4538, hsa-miR-5572, hsa-miR-3134, hsa-miR-128-2-5p,
hsa-miR-539-3p, hsa-miR-1237-5p, hsa-miR-103a-2-5p, hsa-miR-6778-5p, hsa-miR-6780a-3p, hsa-miR-6808-3p, hsa-miR-1226-3p, hsa-miR-1827, hsa-miR-623, hsa-miR-6810-5p, hsa-miR-4510, hsa-miR-4252, hsa-miR-188-3p, hsa-miR-4456, hsa-miR-4534, hsa-miR-4694-5p, hsa-miR-6744-3p, hsa-miR-539-5p, hsa-miR-6893-3p, hsa-miR-4776-3p, hsa-miR-378c, hsa-miR-597-3p, hsa-miR-548e-5p, hsa-miR-2682-5p, hsa-miR-193b-5p,
hsa-miR-6515-3p, hsa-miR-6165, hsa-miR-548z, hsa-miR-331-3p, hsa-miR-107, hsa-miR-20a-5p, hsa-miR-526b-5p, hsa-miR-6736-3p, hsa-miR-6852-5p, hsa-miR-4436b-3p, hsa-miR-215-5p, hsa-miR-548f-3p, hsa-miR-583, hsa-miR-6772-5p, hsa-miR-4255, hsa-miR-4327, hsa-miR-516a-5p, hsa-miR-6783-3p, hsa-miR-4311, hsa-miR-26a-2-3p, hsa-miR-218-1-3p, hsa-miR-4455, hsa-miR-203b-3p, hsa-miR-95-3p, hsa-miR-485-3p,
hsa-miR-4448, hsa-miR-4692, hsa-miR-4773, hsa-miR-4423-5p, hsa-miR-4320, hsa-let-7b-5p, hsa-miR-4645-3p, hsa-miR-516b-3p, hsa-miR-6133, hsa-miR-130a-5p, hsa-miR-4274, hsa-miR-559, hsa-miR-409-5p, hsa-miR-8073, hsa-miR-7855-5p, hsa-miR-4733-5p, hsa-miR-513c-3p, hsa-miR-4690-5p, hsa-miR-4718, hsa-miR-622, hsa-miR-941, hsa-miR-4760-5p, hsa-miR-3921, hsa-miR-186-3p, hsa-miR-1270,
hsa-miR-149-3p, hsa-miR-98-3p, hsa-miR-630, hsa-miR-3922-3p, hsa-miR-3935, hsa-miR-639, hsa-miR-7844-5p, hsa-miR-7153-3p, hsa-miR-302b-3p, hsa-miR-3190-3p, hsa-miR-7107-5p, hsa-miR-4782-3p, hsa-miR-632, hsa-miR-3923, hsa-miR-526b-3p, hsa-miR-6820-3p, hsa-miR-6072, hsa-miR-1255b-5p, hsa-miR-154-5p, hsa-miR-148b-3p, hsa-miR-5004-3p, hsa-miR-26a-5p, hsa-miR-432-3p, hsa-miR-6847-3p, hsa-miR-4463,
hsa-miR-663a, hsa-miR-599, hsa-miR-548n, hsa-miR-3665, hsa-miR-6858-5p, hsa-miR-575, hsa-miR-4693-3p, hsa-miR-6748-5p, hsa-miR-219a-2-3p, hsa-miR-4528, hsa-let-7f-5p, hsa-miR-4703-3p, hsa-miR-6727-3p, hsa-miR-7110-3p, hsa-miR-29b-3p, hsa-miR-873-5p, hsa-miR-4488, hsa-miR-1238-5p, hsa-miR-2276-5p, hsa-miR-520f-5p, hsa-miR-6880-5p, hsa-miR-4262, hsa-miR-92a-2-5p, hsa-miR-3908, hsa-miR-513a-3p,
hsa-miR-6752-3p, hsa-miR-6846-5p, hsa-miR-3927-5p, hsa-miR-3191-5p, hsa-miR-6716-5p, hsa-miR-548j-3p, hsa-miR-1260b, hsa-miR-3194-5p, hsa-miR-548ap-5p, hsa-miR-675-3p, hsa-miR-3622b-5p, hsa-miR-6780a-5p, hsa-miR-299-3p, hsa-miR-1294, hsa-miR-7973, hsa-miR-4708-3p, hsa-miR-3117-3p, hsa-miR-4446-3p, hsa-miR-2355-3p, hsa-miR-6739-3p, hsa-miR-6728-3p, hsa-miR-202-3p, hsa-miR-4699-5p, hsa-miR-548x-5p, hsa-miR-4799-5p,
hsa-miR-124-5p, hsa-miR-4657, hsa-let-7g-3p, hsa-miR-8071, hsa-miR-92a-1-5p, hsa-miR-944, hsa-miR-2681-5p, hsa-miR-1297, hsa-miR-146a-3p, hsa-miR-548b-5p, hsa-miR-6760-5p, hsa-miR-199b-3p, hsa-miR-5684, hsa-miR-182-5p, hsa-miR-1909-3p, hsa-miR-4711-5p, hsa-miR-1976, hsa-miR-3185, hsa-miR-212-3p, hsa-miR-6513-3p, hsa-miR-421, hsa-miR-3606-3p, hsa-miR-6501-3p, hsa-miR-7156-5p, hsa-miR-4496,
hsa-miR-1267, hsa-miR-4477b, hsa-miR-4797-5p, hsa-miR-3912-5p, hsa-miR-6864-5p, hsa-miR-4638-3p, hsa-miR-3660, hsa-miR-374b-5p, hsa-miR-548y, hsa-miR-1470, hsa-miR-6731-5p, hsa-miR-125b-5p, hsa-miR-6881-3p, hsa-miR-2116-5p, hsa-miR-376b-3p, hsa-miR-6873-5p, hsa-miR-409-3p, hsa-miR-548ao-3p, hsa-miR-126-5p, hsa-miR-548o-3p, hsa-miR-7157-5p, hsa-miR-3116, hsa-miR-4999-3p, hsa-miR-3649, hsa-miR-513b-3p,
hsa-miR-4484, hsa-miR-3939, hsa-miR-100-5p, hsa-miR-15a-3p, hsa-miR-23c, hsa-miR-1257, hsa-miR-372-3p, hsa-miR-320a-3p, hsa-miR-6502-5p, hsa-miR-4308, hsa-miR-4720-3p, hsa-miR-4323, hsa-miR-4690-3p, hsa-miR-4752, hsa-miR-301a-3p, hsa-miR-3160-3p, hsa-miR-4283, hsa-miR-1238-3p, hsa-miR-4469, hsa-miR-20b-5p, hsa-miR-495-3p, hsa-miR-7107-3p, hsa-miR-4775, hsa-miR-548am-5p, hsa-miR-6719-3p,
hsa-miR-4277, hsa-miR-3166, hsa-miR-532-3p, hsa-miR-5087, hsa-miR-143-3p, hsa-miR-505-3p, hsa-miR-31-3p, hsa-miR-6856-3p, hsa-miR-2110, hsa-miR-6720-3p, hsa-miR-885-5p, hsa-miR-4723-5p, hsa-miR-6729-5p, hsa-miR-223-3p, hsa-miR-181b-2-3p, hsa-miR-6754-5p, hsa-miR-4465, hsa-miR-2117, hsa-miR-377-5p, hsa-miR-653-5p, hsa-miR-1343-3p, hsa-miR-122-3p, hsa-miR-6875-5p, hsa-miR-362-5p, hsa-miR-548w,
hsa-miR-3198, hsa-miR-15b-3p, hsa-miR-34a-5p, hsa-miR-6869-5p, hsa-miR-4707-3p, hsa-miR-3200-3p, hsa-miR-4763-5p, hsa-miR-125b-2-3p, hsa-miR-6739-5p, hsa-miR-4701-3p, hsa-let-7a-2-3p, hsa-miR-4676-5p, hsa-miR-4272, hsa-miR-4743-3p, hsa-miR-3943, hsa-miR-4721, hsa-miR-3157-3p, hsa-miR-4778-3p, hsa-miR-6515-5p, hsa-miR-152-5p, hsa-miR-556-5p, hsa-miR-4537, hsa-miR-509-3-5p, hsa-miR-6745, hsa-miR-1199-5p,
hsa-miR-6516-3p, hsa-miR-548q, hsa-miR-6818-5p, hsa-miR-216a-5p, hsa-miR-548d-3p, hsa-miR-184, hsa-miR-6831-3p, hsa-miR-3180, hsa-miR-3064-3p, hsa-miR-208b-3p, hsa-miR-5187-3p, hsa-miR-6833-5p, hsa-miR-1268a, hsa-miR-423-5p, hsa-miR-1250-3p, hsa-miR-508-3p, hsa-miR-181a-5p, hsa-miR-1205, hsa-miR-4756-3p, hsa-miR-548h-3p, hsa-miR-6834-5p, hsa-miR-7-1-3p, hsa-miR-5195-3p, hsa-miR-4745-5p, hsa-miR-654-5p,
hsa-miR-8087, hsa-miR-548l, hsa-miR-29b-1-5p, hsa-miR-4704-5p, hsa-miR-1208, hsa-miR-5591-5p, hsa-miR-6877-5p, hsa-miR-6794-3p, hsa-miR-1273h-3p, hsa-miR-29c-5p, hsa-miR-3176, hsa-miR-3152-5p, hsa-miR-6511a-5p, hsa-miR-6088, hsa-miR-5582-3p, hsa-miR-6130, hsa-miR-551b-5p, hsa-miR-15a-5p, hsa-miR-4324, hsa-miR-4709-3p, hsa-miR-7843-5p, hsa-miR-545-5p, hsa-miR-4322, hsa-miR-1911-3p, hsa-miR-6124,
hsa-miR-4668-3p, hsa-let-7c-5p, hsa-miR-3145-3p, hsa-miR-1303, hsa-miR-660-3p, hsa-miR-3689a-5p, hsa-miR-6715b-5p, hsa-miR-3907, hsa-miR-506-3p, hsa-miR-22-3p, hsa-miR-544b, hsa-miR-216b-5p, hsa-miR-6781-5p, hsa-miR-4633-3p, hsa-miR-6502-3p, hsa-miR-8080, hsa-miR-6890-3p, hsa-miR-651-3p, hsa-miR-4264, hsa-miR-106a-3p, hsa-miR-30c-2-3p, hsa-miR-4755-5p, hsa-miR-4682, hsa-miR-4309, hsa-miR-891a-3p,
hsa-miR-7847-3p, hsa-miR-204-5p, hsa-miR-203a-5p, hsa-miR-146b-3p, hsa-miR-6081, hsa-miR-3173-3p, hsa-miR-433-5p, hsa-miR-6832-3p, hsa-miR-33a-3p, hsa-miR-548i, hsa-miR-4742-3p, hsa-miR-520d-5p, hsa-miR-548d-5p, hsa-miR-548ah-5p, hsa-miR-5702, hsa-miR-6841-5p, hsa-miR-6805-5p, hsa-miR-9500, hsa-miR-571, hsa-miR-1286, hsa-miR-1915-5p, hsa-miR-3154, hsa-miR-3127-3p, hsa-miR-5680, hsa-miR-8069,
hsa-miR-603, hsa-miR-105-5p, hsa-miR-450a-2-3p, hsa-miR-4518, hsa-miR-8063, hsa-miR-1343-5p, hsa-miR-515-5p, hsa-miR-5590-3p, hsa-miR-181b-3p, hsa-miR-4476, hsa-miR-3182, hsa-miR-4793-5p, hsa-miR-4635, hsa-miR-6885-3p, hsa-miR-676-3p, hsa-miR-30c-1-3p, hsa-miR-519a-3p, hsa-miR-3074-5p, hsa-miR-7160-3p, hsa-miR-4477a, hsa-miR-5589-3p, hsa-miR-4519, hsa-miR-7151-3p, hsa-miR-3150a-5p, hsa-miR-4495,
hsa-miR-211-3p, hsa-miR-6734-3p, hsa-miR-6821-3p, hsa-miR-127-5p, hsa-miR-6801-3p, hsa-miR-874-3p, hsa-miR-548a-3p, hsa-miR-3714, hsa-miR-638, hsa-miR-302d-5p, hsa-miR-22-5p, hsa-miR-6816-3p, hsa-miR-874-5p, hsa-miR-548e-3p, hsa-miR-98-5p, hsa-miR-6844, hsa-miR-6769a-5p, hsa-miR-3689b-3p, hsa-miR-6732-5p, hsa-miR-6516-5p, hsa-miR-4748, hsa-miR-6727-5p, hsa-miR-134-3p, hsa-miR-140-5p, hsa-miR-450a-1-3p,
hsa-miR-301b-3p, hsa-miR-6506-5p, hsa-miR-5588-5p, hsa-miR-5583-3p, hsa-miR-1237-3p, hsa-let-7a-3p, hsa-miR-4801, hsa-miR-889-3p, hsa-miR-512-3p, hsa-miR-6776-5p, hsa-miR-4757-5p, hsa-miR-6782-3p, hsa-miR-5090, hsa-miR-34b-5p, hsa-miR-4662a-3p, hsa-miR-5579-3p, hsa-miR-4722-5p, hsa-miR-4703-5p, hsa-miR-296-3p, hsa-miR-5189-5p, hsa-miR-656-5p, hsa-miR-6895-5p, hsa-miR-589-5p, hsa-miR-376c-3p, hsa-miR-6753-5p,
hsa-miR-3161, hsa-miR-2392, hsa-miR-34c-5p, hsa-miR-6769b-3p, hsa-miR-4314, hsa-miR-6845-5p, hsa-miR-5692c, hsa-miR-141-3p, hsa-miR-4663, hsa-miR-4433b-5p, hsa-miR-616-5p, hsa-miR-28-5p, hsa-miR-4714-3p, hsa-miR-1292-5p, hsa-miR-3688-3p, hsa-miR-6767-3p, hsa-miR-5584-5p, hsa-miR-1233-5p, hsa-miR-487a-3p, hsa-miR-412-3p, hsa-miR-6750-5p, hsa-miR-3615, hsa-miR-6859-5p, hsa-miR-498-5p, hsa-miR-192-5p,
hsa-miR-4285, hsa-miR-4450, hsa-miR-302e, hsa-miR-3911, hsa-miR-1245b-5p, hsa-miR-8076, hsa-miR-6802-5p, hsa-miR-6751-5p, hsa-miR-520a-3p, hsa-miR-6785-5p, hsa-miR-365a-5p, hsa-miR-545-3p, hsa-miR-298, hsa-miR-488-3p, hsa-miR-6779-5p, hsa-miR-769-5p, hsa-miR-6790-3p, hsa-miR-378f, hsa-miR-4659b-3p, hsa-miR-6508-3p, hsa-miR-152-3p, hsa-miR-1-3p, hsa-miR-4659a-3p, hsa-miR-6755-5p, hsa-miR-1260a,
hsa-miR-4330, hsa-miR-106b-5p, hsa-miR-548a-5p, hsa-miR-377-3p, hsa-miR-4666a-3p, hsa-miR-423-3p, hsa-miR-338-5p, hsa-miR-181c-3p, hsa-miR-4443, hsa-miR-299-5p, hsa-miR-222-5p, hsa-miR-875-3p, hsa-miR-4708-5p, hsa-miR-1912-3p, hsa-miR-548aq-5p, hsa-miR-6822-3p, hsa-miR-483-5p, hsa-miR-542-3p, hsa-miR-548t-5p, hsa-miR-548g-5p, hsa-miR-4772-3p, hsa-miR-3202, hsa-miR-4680-3p, hsa-miR-4698, hsa-miR-181a-2-3p,
hsa-miR-1251-3p, hsa-miR-484, hsa-miR-146b-5p, hsa-miR-4731-5p, hsa-miR-6512-3p, hsa-miR-7162-5p, hsa-miR-522-3p, hsa-miR-4741, hsa-miR-7843-3p, hsa-miR-3139, hsa-miR-4797-3p, hsa-miR-93-3p, hsa-miR-4454, hsa-miR-1264, hsa-miR-6746-5p, hsa-miR-650, hsa-miR-3612, hsa-miR-4684-5p, hsa-miR-195-5p, hsa-miR-6755-3p, hsa-miR-205-3p, hsa-miR-4728-5p, hsa-miR-548as-5p, hsa-miR-664a-5p, hsa-miR-4723-3p,
hsa-miR-4295, hsa-miR-4786-3p, hsa-miR-124-3p, hsa-miR-548av-5p, hsa-miR-6787-3p, hsa-miR-19a-3p, hsa-miR-6768-3p, hsa-miR-4420, hsa-miR-561-3p, hsa-miR-215-3p, hsa-miR-7852-3p, hsa-miR-665, hsa-miR-3065-5p, hsa-miR-1271-5p, hsa-miR-6509-3p, hsa-miR-6789-3p, hsa-miR-4667-3p, hsa-miR-2909, hsa-miR-512-5p, hsa-miR-324-3p, hsa-miR-661, hsa-miR-6504-3p, hsa-miR-212-5p, hsa-miR-4435, hsa-miR-504-3p,
hsa-miR-3133, hsa-miR-659-3p, hsa-miR-7111-5p, hsa-miR-4680-5p, hsa-miR-6738-5p, hsa-miR-203a-3p, hsa-miR-3613-3p, hsa-miR-30a-5p, hsa-miR-4524b-5p, hsa-miR-4662b, hsa-miR-3661, hsa-miR-500b-3p, hsa-miR-758-5p, hsa-miR-331-5p, hsa-miR-589-3p, hsa-miR-4758-5p, hsa-miR-6799-3p, hsa-miR-323a-5p, hsa-miR-6830-5p, hsa-miR-3128, hsa-miR-6786-3p, hsa-miR-424-3p, hsa-miR-3191-3p, hsa-miR-6074, hsa-miR-1207-5p,
hsa-miR-4673, hsa-miR-3942-5p, hsa-miR-1253, hsa-miR-3691-5p, hsa-miR-6756-3p, hsa-miR-5089-5p, hsa-miR-6848-3p, hsa-miR-1268b, hsa-miR-5186

microRNA set: endosome (GO:0005768)
